dendritic tree (GO:0097447)
Homo sapiens, miEAA, GO Annotations indirect mature

microRNAs (49):
hsa-miR-1227-5p hsa-miR-124-3p hsa-miR-1468-3p hsa-miR-16-5p hsa-miR-192-5p hsa-miR-19a-3p hsa-miR-19b-3p hsa-miR-215-5p hsa-miR-24-1-5p hsa-miR-24-2-5p hsa-miR-296-3p hsa-miR-30a-5p hsa-miR-30b-5p hsa-miR-30c-5p hsa-miR-30d-5p hsa-miR-30e-5p hsa-miR-3145-3p hsa-miR-3161 hsa-miR-324-5p hsa-miR-329-5p hsa-miR-3620-3p hsa-miR-3667-3p hsa-miR-3680-5p hsa-miR-4260 hsa-miR-4422
hsa-miR-4464 hsa-miR-4699-3p hsa-miR-4748 hsa-miR-4798-3p hsa-miR-486-3p hsa-miR-548ag hsa-miR-548ai hsa-miR-548aj-5p hsa-miR-548av-3p hsa-miR-548aw hsa-miR-548ba hsa-miR-548f-5p hsa-miR-548g-3p hsa-miR-548g-5p hsa-miR-548x-5p hsa-miR-5683 hsa-miR-570-5p hsa-miR-599 hsa-miR-646 hsa-miR-6784-3p hsa-miR-6835-3p hsa-miR-6862-3p hsa-miR-6865-3p hsa-miR-9-3p
